Organism: Mus musculus
Source: Enrichr library MGI Mammalian Phenotype 2017
Set type: genes associated with a phenotype

Genes (19):
Akr1b1, Clcn5, Cldn16, Cldn2, Cldn4, Crh, Cyp24a1, Gcm2, Gprc6a, Slc12a1, Slc26a1, Slc34a1, Slc34a2, Slc34a3, Slc4a1, Slc4a4, Trpv5, Umod, Vdr

Set: MP:0005441 increased urine calcium level
